microRNA set: CTC-308K20.1
Species: Homo sapiens
Database: miEAA, NPInter mature

microRNAs (3):
hsa-miR-154-3p, hsa-miR-582-3p, hsa-miR-4782-5p
